# Mature B-Cell Non-Hodgkin Lymphoma

Organism: Homo sapiens
Source: Harmonizome dataset DisGeNET Gene-Disease Associations
Set type: disease
Association: gene-disease associations curated from genetic association studies
Measurement: genetic association by data aggregation from genome-wide association and other genetic association studies

Genes (20):
- IRF4 (interferon regulatory factor 4)
- PER2 (period circadian regulator 2)
- IGH (immunoglobulin heavy locus)
- RTEL1 (regulator of telomere elongation helicase 1)
- CHEK1 (checkpoint kinase 1)
- BCL6 (BCL6 transcription repressor)
- CD274 (CD274 molecule)
- PAX5 (paired box 5)
- PODXL (podocalyxin like)
- CCND1 (cyclin D1)
- BCL2 (BCL2 apoptosis regulator)
- WEE1 (WEE1 G2 checkpoint kinase)
- CEBPA (CCAAT enhancer binding protein alpha)
- EIF4EBP1 (eukaryotic translation initiation factor 4E binding protein 1)
- MYC (MYC proto-oncogene, bHLH transcription factor)
- FANCB (FA complementation group B)
- AICDA (activation induced cytidine deaminase)
- PIM2 (Pim-2 proto-oncogene, serine/threonine kinase)
- CD79B (CD79b molecule)
- SMUG1 (single-strand-selective monofunctional uracil-DNA glycosylase 1)

Link: https://www.disgenet.org/browser/0/1/0/C1334634
